Organism: Homo sapiens
Source: Rat Genome Database disease ontology annotations
Evidence codes: IAGP association of genotype and phenotype

Genes annotated directly (1):
- MSMB (microseminoprotein beta): IAGP from ClinVar

Disease: Prostate Cancer, Hereditary, 13
Identifier: DOID:9002015
Synonyms: HPC13
Parent terms: is a Familial Prostate Cancer
